Organism: Drosophila melanogaster
Source: FlyBase signaling pathways

Positive regulators (7):
- dally (division abnormally delayed)
- dlp (dally-like)
- nst (nesthocker)
- rau (rau)
- Src64B (Src oncogene at 64B)
- sxc (super sex combs)
- trol (terribly reduced optic lobes)

Core components (22):
aop, bnl, btl, cnk, csw, drk, Dsor1, grh, gro, htl, ksr, pbl, pnt, pyr, Raf, Ras85D, rl, Shc, Sos, stumps, ths, Zpr1

Negative regulators (7):
- mir-276a (mir-276a stem loop)
- Mmp2 (Matrix metalloproteinase 2)
- Ptp10D (Protein tyrosine phosphatase 10D)
- Ptp4E (Protein tyrosine phosphatase 4E)
- sty (sprouty)
- trol (terribly reduced optic lobes)
- vap (vacuolar peduncle)

Pathway: Fgfr signaling pathway (FGFR)
Identifier: FBgg0000967
Child terms with annotated genes: Positive regulators of fgfr signaling pathway (FGFR-P) (7); Fgfr signaling pathway core components (FGFR-C) (22); Negative regulators of fgfr signaling pathway (FGFR-N) (7)
